purine nucleotide metabolic process (GO:0006163)
Homo sapiens, miEAA, GO Annotations indirect mature

microRNAs (18):
- hsa-miR-124-3p
- hsa-miR-1265
- hsa-miR-140-3p
- hsa-miR-143-3p
- hsa-miR-217-5p
- hsa-miR-331-3p
- hsa-miR-4505
- hsa-miR-4690-3p
- hsa-miR-4787-5p
- hsa-miR-485-5p
- hsa-miR-5589-5p
- hsa-miR-5685
- hsa-miR-5787
- hsa-miR-625-5p
- hsa-miR-6802-3p
- hsa-miR-6840-3p
- hsa-miR-6879-3p
- hsa-miR-6884-5p
